Organism: Homo sapiens
Source: Harmonizome dataset GeneSigDB Published Gene Signatures
Set type: PubMedID
Association: gene-PubMedID associations by PubMedID of publication reporting gene signature
Measurement: association by data aggregation

Genes (19):
- BSG (basigin (Ok blood group))
- CDKN1A (cyclin dependent kinase inhibitor 1A)
- CDKN2A (cyclin dependent kinase inhibitor 2A)
- DDIT3 (DNA damage inducible transcript 3)
- FN1 (fibronectin 1)
- IGFBP2 (insulin like growth factor binding protein 2)
- KRT19 (keratin 19)
- KRT7 (keratin 7)
- MIF (macrophage migration inhibitory factor)
- MT3 (metallothionein 3)
- NINJ1 (ninjurin 1)
- NME4 (NME/NM23 nucleoside diphosphate kinase 4)
- RHOD (ras homolog family member D)
- SERPINE1 (serpin family E member 1)
- SPARC (secreted protein acidic and cysteine rich)
- TGFBI (transforming growth factor beta induced)
- TIMP1 (TIMP metallopeptidase inhibitor 1)
- TRIP6 (thyroid hormone receptor interactor 6)
- VIM (vimentin)

Gene set: 11004666-Table1
Study: PMID:11004666
Link: http://genesigdb.org/genesigdb/signaturedetail.jsp?signatureId=11004666-Table1
